Organism: Homo sapiens
Source: Harmonizome dataset NURSA Protein Complexes
Set type: protein complex
Association: protein-protein complex associations by identification of protein in complex recovered using IP-MS
Measurement: protein complex by immuno-precipitation followed by mass spectrometry

Genes (102):
EEF1G, EXOSC4, EIF4A2, ACTG1, EIF5, RAB1A, EIF4A1, CD2AP, IARS1, TUBB2A, EEF1B2, CLTCL1, HSPA1A, PLOD3, RARS1, PFN1, UBC, RAB3GAP2, IQGAP1, BTBD10, FHL3, KCTD20, HSPA1L, NAT10, RPL11,
MVD, HOOK3, ANP32B, NDRG1, SYNCRIP, SYNE2, HSPA6, CDK9, RPLP0, RPL17, TUBB, RUVBL2, RAB5C, TUBAL3, CFAP20, EEF1A2, TUBA1C, RPLP2, EPRS1, CKAP5, HSPA8, CEP290, ELOB, ACAT1, ANP32A,
RPL23, HSPA5, DARS1, CLTC, CYLD, NUCLEOLIN, UBA52, HSP90AB1, DCD, MYL12B, EEF1A1, PRDX1, HSPB1, PCMT1, HSPA1B, TUBB4B, LARS1, RYR1, HNRNPU, HSPA2, EIF4A3, WDHD1, CCT8, SPTBN1, STX2,
RPL8, RUVBL1, VIM, ACTG2, EIF2S1, HSP90AA1, TUBB6, WASHC5, DCP1A, TRIM21, MARS1, PCMTD1, VARS1, ACTB, TACC1, SLAIN2, TNPO2, RAB5A, PNN, SEPTIN2, TOMM20, TACC3, KARS1, RIF1, TARS1,
TUBA3E, MYH9

Gene list: CBC551 (TACC3)
